# NDUFAF3

Organism: Homo sapiens
Source: miEAA, miRTarBase mature

microRNAs (48):
hsa-let-7a-5p, hsa-miR-143-5p, hsa-miR-197-5p, hsa-miR-214-3p, hsa-miR-221-5p, hsa-miR-25-3p, hsa-miR-302a-3p, hsa-miR-302b-3p, hsa-miR-302c-3p, hsa-miR-302d-3p, hsa-miR-302e, hsa-miR-3132, hsa-miR-3190-5p, hsa-miR-3619-5p, hsa-miR-372-3p, hsa-miR-373-3p, hsa-miR-3926, hsa-miR-3935, hsa-miR-4291, hsa-miR-4422, hsa-miR-450a-1-3p, hsa-miR-451b, hsa-miR-455-3p, hsa-miR-4747-5p, hsa-miR-4768-5p,
hsa-miR-4793-5p, hsa-miR-5196-5p, hsa-miR-519a-3p, hsa-miR-519b-3p, hsa-miR-519c-3p, hsa-miR-520a-3p, hsa-miR-520b-3p, hsa-miR-520c-3p, hsa-miR-520d-3p, hsa-miR-520e-3p, hsa-miR-548s, hsa-miR-5586-3p, hsa-miR-577, hsa-miR-671-5p, hsa-miR-6755-5p, hsa-miR-6809-3p, hsa-miR-6833-3p, hsa-miR-6868-5p, hsa-miR-759, hsa-miR-761, hsa-miR-8073, hsa-miR-922, hsa-miR-98-5p
